Gene set: reproduction
Species: Homo sapiens
Database: Harmonizome dataset GAD High Level Gene-Disease Associations
Description: The production of new individuals that contain some portion of genetic material inherited from one or more parent organisms. (Gene Ontology, GO_0000003)
Set type: disease
Association: gene-disease associations curated from genetic association studies
Measurement: genetic association by data aggregation from genome-wide association and other genetic association studies

Genes (811):
MTHFR, F5, F2, TNF, ESR1, GSTM1, SERPINE1, NOS3, AR, CYP1A1, GSTT1, ACE, IL6, FSHR, IL10, HLA-G, IL1B, CYP19A1, CYP17A1, PGR, VEGFA, ESR2, AGT, HLA-DQB1, HLA-DRB1,
TGFB1, PPARG, CFTR, IL1RN, FMR1, CYP1B1, EPHX1, IL4, APOE, TP53, GSTP1, F13A1, IFNG, ITGB3, HLA-DQA1, INHA, IL1A, TLR4, ADRB2, LTA, MBL2, SLC6A4, BMP15, MMP2, MMP9,
DAZ1, DAZL, NAT2, FAS, COL1A1, POLG, PON1, TNFRSF1B, TNFRSF1A, IGF1, FGB, PTGS2, CYP2E1, APOB, MMP3, CD14, COMT, MTHFD1, IRS1, MTRR, GALT, HLA-A, HLA-B, SHBG, CYP2D6,
AGTR1, MMP1, LEP, F7, IL18, CTLA4, TLR2, FASLG, KIR2DL4, IL6R, IL1R1, CXCL8, THBD, HLA-C, CETP, NFKB1, NR3C1, IL4R, COL3A1, IGF1R, LIF, USP26, PROCR, XRCC1, IL2,
CYP1A2, PON2, FLT1, PTPN22, PTGER2, MTR, IL1R2, KIR2DS1, PLAT, IL10RA, MMP8, GDF9, NOD2, ICAM1, CRHR1, HSPA1A, PTGER3, GNB3, HSPA1B, APOC3, LIPC, MCM8, LRRN1, NQO1, PRM1,
CRHR2, KIR3DL2, EDN1, ACP1, ADIPOQ, IL5, COL5A1, IGF2, PAFAH1B1, LPL, CCL2, PTGS1, TCN2, INSR, COL5A2, IL2RA, KIR3DS1, TIMP2, COL1A2, ERCC2, EDN2, PTGES, APOA1, DAZ2, IGF2R,
HSPA1L, CPB2, ENPP1, KIR2DS2, H19, PRM2, AHR, TAP1, KIR2DL3, KIR2DS5, KIR3DL1, KIR2DL2, DHFR, KIR2DL1, LRRTM1, F12, KIR3DL3, PTGFR, FKBP6, KIR2DL5A, KIR2DS4, IL2RB, IL10RB, CBS, AMHR2,
NAT1, HLA-E, HFE, AHRR, IL13, TLR3, MMP7, KIR2DS3, PROS1, FBN3, ARNT, HACE1, NOS2, CYP2C19, HSD11B1, MSH5, SOD2, IL1RAP, CRH, ANXA5, TSHR, FOXL2, LHCGR, PLAUR, DRD4,
TLR9, CAPN10, BRCA2, PLA2G4A, IL12A, HLA-DPB1, ADH1B, EPHX2, VEGFC, HLA-DRB3, PTGER1, HPGD, SERPINC1, PTGER4, VEGFB, SLC19A1, OXTR, TNFSF11, HMOX1, TPH1, LHB, REN, TIMP4, TIMP3, TRAF2,
MDM2, SLC23A1, PDE3A, GP1BA, MMP12, SHMT1, MMP13, FLT4, UBE2B, FGF1, HSD17B1, PGRMC2, PIGF, PGRMC1, ERCC1, LTF, USP9Y, KL, SERPINH1, F3, TNP2, TNP1, F8, ANGPT2, AMH,
YBX2, TLR6, TLR1, ABCB1, VWF, CCR5, NFKBIE, DDX25, NFKBIB, NRIP1, CYP11A1, IL15, TACR1, POMC, SPO11, PTEN, IFNGR1, IGFBP3, UGT1A1, CYP21A2, ITGA2, LEPR, CYP2C9, CRHBP, SRD5A2,
HSPA4, PLAU, CXCR2, HSPA6, DEFB1, TREM1, PLG, PRRC2A, ABCA1, CCR2, NPY, PGF, CSF2, LPA, EGF, MIF, IL12RB1, SELE, XPA, PRLR, IL18BP, ADAMTS19, MICA, CSF3, CSF1,
FGF4, FGF2, PROZ, PROC, IFNGR2, THBS4, SPARC, ADRB3, NFKBIA, APOA5, SGCD, DHCR7, THBS1, MPO, APOA4, PECAM1, HMGCR, PPARGC1A, ADA, AKR1C3, PPARA, NPR1, SLC6A3, INHBA, FOLR1,
COL4A6, NXPH2, EPPIN, DLAT, SYCP3, GJB2, HSD3B1, CCL3, CCL8, PRL, APEX1, VDR, IL5RA, ADH1C, FABP2, COL4A5, COL4A4, THPO, HLA-DRB5, HLA-DRB4, LRP1B, CYP3A4, IL3, IL9, DMC1,
TLR7, SELP, TLR5, KIT, DHCR24, FN1, COL4A3, COL4A2, COL4A1, GJA4, HEPH, CRP, IL12RB2, IL1RAPL1, CDKN1B, VEGFD, LCAT, TLR8, AQP2, LST1, XPC, CYP2B6, SOD3, NFKB2, PRDM9,
HSD11B2, F13B, CGB5, INSL3, SERPINA6, HSD17B2, TNR, STK11, ALDH2, MGP, TIMP1, DRD2, CDY1, IL9R, TYMS, IL12B, FSHB, REC8, SCNN1B, CHRNA4, SCNN1A, HTR2A, IL13RA2, CYP11B2, HP,
NPPA, DEFA5, SCGB1A1, BOLL, BRD2, LYZ, PDGFC, ELN, LDLR, ACVR2A, IL3RA, MAOA, RFC1, CFH, MMP11, MSH4, SALL4, TAP2, MMP10, HSPG2, HOXA10, JAK2, MMP17, ACVR1, MMP16,
MMP15, PDGFB, MMP19, APOC2, PIK3R1, GRIK2, TBXAS1, MMP14, TCN1, ITGA2B, PTCRA, TEX15, CTH, MIDEAS, MUC4, SIGIRR, CYP3A7, CYP11B1, CAMK4, NR1I2, SLC2A4RG, TRADD, CD46, CXCL12, SPANXA1,
ABCB4, LRP5, OAZ3, HLA-DQA2, INHBB, TBX1, AGTR2, PRIM1, CYB561, SPANXB1, HLA-DRA, ZIC3, CHRNA6, CDK2, TEX14, HSD17B7, PRKAG3, IGFBP4, ERCC4, DNAI1, LIPE, HDC, ERCC5, WNT7A, DNMT3B,
EIF2AK2, HHEX, GPR3, MLH3, HSD17B8, SYCP2, SYCP1, ANOS1, SELENOS, RHBDL2, KRAS, SERPINA5, PTGFRN, SLC11A1, KISS1, H4C3, KDSR, PROK1, NPY1R, GART, TEX11, PCMT1, IRF4, SOD1, SORCS2,
ACHE, TLE4, HTR1A, TNFSF13B, TFPI, BCL2L2, KCNN3, PIK3CA, HTR3E, LRRN4, TMPRSS6, ABCC11, PLA2G7, ASH2L, BRIP1, SLC17A3, SLC2A4, ADD1, FMO3, WNT4, PACRG, SETBP1, HTR3B, HTR3C, HTR3A,
CLOCK, CMKLR1, SERPINA1, GRAP, MRPS35P1, CCNA1, CCNA2, FMO1, OTOR, MDC1, USP7, DDC, STAT3, CFB, BMPR1B, ARX, MEGF10, CPS1, ART3, BANP, OPRM1, GPX4, SUGCT, SRD5A1, ALPP,
TRPC7, CNNM3, HLA-DQB2, CAPN5, PTPN11, PIM1, FKBPL, OPA1, LY96, SEMA3D, OPCML, USP10, SLC11A2, PIWIL2, PIWIL1, CCR3, NR5A1, IDE, GLI2, GUCY1A2, SLC23A2, LRP8, PLCL1, CYP3A5, TF,
TH, RRM1, RRM2, ARL6, SLC9A3, ROCK2, TBX5, UTS2, CS, H6PD, USP9X, PC, NOTCH4, KLHL10, GPX1, SERPINB2, BCL2, BHMT, XRCC4, AIF1, STYX, IL16, CP, PPP1CC, NCR3,
LHX8, GTF2H4, H1-2, H1-6, TAF4B, DCC, THRB, HTR3D, BMP6, OXT, HJV, PTGDR, PRKAA2, GNRHR, GNRH1, BAG6, BIRC2, STX8, BRCA1, H3C2, PAPPA, TSN, BMP2, CHD7, SKIC2,
PRDM13, UBD, GRIN2B, SBF1, GSK3B, GH1, GHR, F2R, TFRC, RORA, TDRD3, TLK1, MKI67, FUS, GNG4, PLA2G4C, GRIA3, CYP46A1, SFTPD, TGFBR1, TGFBR2, KPNA3, TFR2, CX3CR1, CREM,
BPIFA1, RLN1, RLN2, RLN3, PRNP, MDM4, IREB2, SFTPB, SMAD4, GNB4, NPR3, TPH2, HMGB2, ENG, CDKAL1, SDHD, SDHB, PVALB, SDHC, SDHA, TRAF1, POU5F1, BRAF, DNAH5, AHSG,
TCF19, PRCP, POPDC3, DDAH1, KIF17, MAP4K3, PDE8A, ADAMTS13, FEM1B, FEM1A, CD83, ITIH5, CYP7A1, GSTT2, POLR1H, BDNF, HLA-DPA1, PBX2, GCM2, PUM2, RXRB, RXRG, DSCAM, FOXO3, NNMT,
CGB3, LIMK2, GALNT13, FOLH1, DNAH11, SH3GL2, CYBRD1, TENM4, TFAM, SARDH, GSTM4, POF1B, GRB10, NBEA, DACH2, ADGRA2, SERPINB11, POPDC1, TNXB, GRK4, KCNS3, IER3, FTO, GP6, GSTM5,
EPC1, SLC14A2, TGFA, COL18A1, LCT, TCF7L2, CASP8, AKT1, AKT2, SPANXC, SPANXD, EGFR, PTGES2, ARHGEF7, EMX2, NR3C2, PRM3, NFE2L3, TGFBR3, SOX3, KLRC1, LCN2, SLC26A8, ALOX12, BTNL2,
PTGIS, PPARD, GCH1, SALL1, PTX3, KITLG, EXO1, VPS52, ALOX15, KLRC4, GSTM3, SLC40A1, RBMX, FBLN1, ZNF230, EDNRA, EIF5A2, TAL2, H2AX, LBP, TFAP2B, GRIA1, CAT, RBM6, ECE2,
TBPL1, IRS2, NFKBIL1, FGFR2, FGFR1, ZP1, BIRC3, TNFAIP3, SLC39A4, AURKC, EP300, STAT6, RNF44, HBA1, UCP1, HADHA, HBE1, APC, HAMP, CCL5, F10, GFOD1, GHRL, OGG1, DDR1,
SLC30A8, LMNA, OLFM2, DAZ4, GAB2, HSD3B2, MEF2A, BRDT, CLIC1, HIF1A, GSTM2
